Organism: Schizosaccharomyces pombe
Source: PomBase single-locus phenotype annotations

Genes whose perturbation gives this phenotype (3):
- cyr1 (adenylate cyclase): cyr1delta (deletion, Enzyme assay data) PMID:9535817
- ssp2 (AMP-activated serine/threonine-protein kinase catalytic subunit Ssp2): ssp2delta (deletion, Enzyme assay data) PMID:22140232
- scr1 (DNA-binding transcription repressor, glucose sensing, Scr1): scr1-S235A,S332A,S333A,S408A,S410A (amino_acid_mutation, Not assayed or wild type, Enzyme assay data) PMID:22140232

Phenotype: decreased invertase activity during glucose starvation
A molecular function phenotype in which the observed rate of invertase activity (beta-fructofuranosidase activity) is decreased under conditions of glucose starvation.
Identifier: FYPO:0005742
Synonyms: decreased beta-fructofuranosidase activity during glucose starvation; decreased invertase activity during cellular response to glucose starvation; decreased invertase activity during glucose depletion; decreased invertase activity during glucose deprivation; reduced invertase activity during glucose starvation
Parent terms: is a decreased catalytic activity; is a abnormal invertase activity
